# traditional

Organism: Homo sapiens
Source: Harmonizome dataset GeneRIF Biological Term Annotations
Set type: biological term
Association: gene-biological term associations from literature-supported statements describing functions of genes
Measurement: association by literature curation

Genes (123):
- IFNL3 (interferon lambda 3)
- CITED2 (Cbp/p300 interacting transactivator with ED-rich tail 2)
- CALCA (calcitonin related polypeptide alpha)
- MGMT (O-6-methylguanine-DNA methyltransferase)
- CYP17A1 (cytochrome P450 family 17 subfamily A member 1)
- EDNRA (endothelin receptor type A)
- CDH5 (cadherin 5)
- PON2 (paraoxonase 2)
- VCAM1 (vascular cell adhesion molecule 1)
- TNF (tumor necrosis factor)
- MMP9 (matrix metallopeptidase 9)
- UROD (uroporphyrinogen decarboxylase)
- LEPR (leptin receptor)
- ADIPOQ (adiponectin, C1Q and collagen domain containing)
- MTHFR (methylenetetrahydrofolate reductase)
- HIF1A (hypoxia inducible factor 1 subunit alpha)
- MAML2 (mastermind like transcriptional coactivator 2)
- APOE (apolipoprotein E)
- PAPPA (pappalysin 1)
- CPSF4 (cleavage and polyadenylation specific factor 4)
- LEP (leptin)
- TCF7L2 (transcription factor 7 like 2)
- GRB7 (growth factor receptor bound protein 7)
- GOT1 (glutamic-oxaloacetic transaminase 1)
- BCL10 (BCL10 immune signaling adaptor)
- TRB (T cell receptor beta locus)
- DMD (dystrophin)
- APOB (apolipoprotein B)
- HSP90AA1 (heat shock protein 90 alpha family class A member 1)
- PPARG (peroxisome proliferator activated receptor gamma)
- CGB3 (chorionic gonadotropin subunit beta 3)
- SELE (selectin E)
- ERBB2 (erb-b2 receptor tyrosine kinase 2)
- PLA2G7 (phospholipase A2 group VII)
- BMP3 (bone morphogenetic protein 3)
- AICDA (activation induced cytidine deaminase)
- KCNJ11 (potassium inwardly rectifying channel subfamily J member 11)
- KRAS (KRas proto-oncogene, GTPase)
- GATA2 (GATA binding protein 2)
- CFTR (CF transmembrane conductance regulator)
- MSTN (myostatin)
- NPPB (natriuretic peptide B)
- PEA15 (proliferation and apoptosis adaptor protein 15)
- FABP3 (fatty acid binding protein 3)
- CYP21A1P (cytochrome P450 family 21 subfamily A member 1, pseudogene)
- SMAD7 (SMAD family member 7)
- PPARD (peroxisome proliferator activated receptor delta)
- GIP (gastric inhibitory polypeptide)
- PSEN1 (presenilin 1)
- CHI3L1 (chitinase 3 like 1)
- MTOR (mechanistic target of rapamycin kinase)
- CTNS (cystinosin, lysosomal cystine transporter)
- BSG (basigin (Ok blood group))
- NME1 (NME/NM23 nucleoside diphosphate kinase 1)
- CRTC1 (CREB regulated transcription coactivator 1)
- FABP4 (fatty acid binding protein 4)
- GGT1 (gamma-glutamyltransferase 1)
- CTNNB1 (catenin beta 1)
- CDKN2A (cyclin dependent kinase inhibitor 2A)
- PLIN5 (perilipin 5)
- INSIG2 (insulin induced gene 2)
- CYBB (cytochrome b-245 beta chain)
- DHRS4L2 (dehydrogenase/reductase 4 like 2)
- PROZ (protein Z, vitamin K dependent plasma glycoprotein)
- APOA1 (apolipoprotein A1)
- CDKN1A (cyclin dependent kinase inhibitor 1A)
- ANGPT2 (angiopoietin 2)
- SOD2 (superoxide dismutase 2)
- NCOR2 (nuclear receptor corepressor 2)
- YWHAG (tyrosine 3-monooxygenase/tryptophan 5-monooxygenase activation protein gamma)
- ADRA1A (adrenoceptor alpha 1A)
- CRP (C-reactive protein)
- TP53 (tumor protein p53)
- RNF126 (ring finger protein 126)
- FGF23 (fibroblast growth factor 23)
- FCGR1A (Fc gamma receptor Ia)
- NOS3 (nitric oxide synthase 3)
- PLK1 (polo like kinase 1)
- CST3 (cystatin C)
- IL33 (interleukin 33)
- ELAVL4 (ELAV like RNA binding protein 4)
- GPRASP1 (G protein-coupled receptor associated sorting protein 1)
- CCL2 (C-C motif chemokine ligand 2)
- SHBG (sex hormone binding globulin)
- MMP3 (matrix metallopeptidase 3)
- S100A9 (S100 calcium binding protein A9)
- HLA-A (major histocompatibility complex, class I, A)
- CASP8 (caspase 8)
- HMGA1 (high mobility group AT-hook 1)
- EGFR (epidermal growth factor receptor)
- CYBA (cytochrome b-245 alpha chain)
- TRA (T cell receptor alpha locus)
- PLIN2 (perilipin 2)
- ALPL (alkaline phosphatase, biomineralization associated)
- LMBR1 (limb development membrane protein 1)
- GPT (glutamic--pyruvic transaminase)
- PTEN (phosphatase and tensin homolog)
- FLI1 (Fli-1 proto-oncogene, ETS transcription factor)
- PIK3CG (phosphatidylinositol-4,5-bisphosphate 3-kinase catalytic subunit gamma)
- APP (amyloid beta precursor protein)
- CCL20 (C-C motif chemokine ligand 20)
- NCF1 (neutrophil cytosolic factor 1)
- CDKN2A-AS1 (CDKN2A antisense RNA 1)
- IL6 (interleukin 6)
- GDF15 (growth differentiation factor 15)
- AR (androgen receptor)
- FTO (FTO alpha-ketoglutarate dependent dioxygenase)
- FST (follistatin)
- AKT1 (AKT serine/threonine kinase 1)
- BRAF (B-Raf proto-oncogene, serine/threonine kinase)
- DEFB4A (defensin beta 4A)
- CCDC88A (coiled-coil and HOOK domain protein 88A)
- ACVR1C (activin A receptor type 1C)
- PLAUR (plasminogen activator, urokinase receptor)
- IL33R (interleukin 33 receptor)
- SFTPD (surfactant protein D)
- PGF (placental growth factor)
- RBP4 (retinol binding protein 4)
- S100A8 (S100 calcium binding protein A8)
- GREM1 (gremlin 1, DAN family BMP antagonist)
- ACE (angiotensin I converting enzyme)
- CP (ceruloplasmin)
- ICAM1 (intercellular adhesion molecule 1)
